Organism: Sus scrofa
Source: Gene Ontology annotations
Aspect: biological process
Evidence codes: IEA electronic annotation; ISS sequence or structural similarity

Genes annotated directly (2):
- ACAT1 (acetyl-CoA acetyltransferase 1): involved in, IEA
- OXCT1 (3-oxoacid CoA-transferase 1): involved in, IEA; ISS

GO term: ketone body catabolic process
The chemical reactions and pathways resulting in the breakdown of ketone bodies, any one of the three substances: acetoacetate, D-3-hydroxybutyrate (beta-hydroxybutyrate) or acetone. Ketone bodies can be used as an energy source as an alternative to glucose. Utilization of ketone bodies in peripheral tissues involves conversion of acetoacetate to acetoacetyl-CoA, which is then converted to two molecules of acetyl-CoA.
Identifier: GO:0046952
Synonyms: ketolysis; ketone body breakdown; ketone body catabolism; ketone body degradation; utilization of ketone bodies
Parent terms: is a small molecule catabolic process; is a fatty acid derivative catabolic process
